Organism: Danio rerio
Source: Gene Ontology annotations
Aspect: molecular function
Evidence codes: IBA biological aspect of ancestor

Genes annotated directly: enables, IBA (4):
slc18a2, slc18b1, slc18a3a, slc18a3b

GO term: monoamine:proton antiporter activity
Enables the transfer of a solute or solutes from one side of a membrane to the other according to the reaction: H+(out) + monoamine(in) = H+(in) + monoamine(out).
Identifier: GO:0015311
Synonyms: monoamine:hydrogen antiporter activity
Parent terms: is a monoamine transmembrane transporter activity; is a proton transmembrane transporter activity; is a antiporter activity
